sensory perception of sound
Homo sapiens, Gene Ontology annotations

The series of events required for an organism to receive an auditory stimulus, convert it to a molecular signal, and recognize and characterize the signal. Sonic stimuli are detected in the form of vibrations and are processed to form a sound.

Identifier: GO:0007605
Synonyms: hearing; perception of sound
Parent terms: is a sensory perception of mechanical stimulus
Child terms with annotated genes: detection of mechanical stimulus involved in sensory perception of sound (13)
Aspect: biological process
Evidence codes: IBA biological aspect of ancestor; IDA direct assay; IEA electronic annotation; IEP expression pattern; IMP mutant phenotype; ISS sequence or structural similarity; TAS traceable author statement

Genes annotated directly (87):
- WDR1 (WD repeat domain 1): involved in, TAS PMID:10036186
- ESPNL (espin like): involved in, ISS; IBA; IEA
- SNAI2 (snail family transcriptional repressor 2): involved in, IMP PMID:12444107; IEA
- ROR1 (ROR family WNT receptor 1): involved in, IMP PMID:27162350
- GRAP (GRB2 related adaptor protein): involved in, IDA PMID:30610177
- MYH1 (myosin heavy chain 1): involved in, IMP PMID:39482536; IEA
- WHRN (whirlin): involved in, IMP PMID:17171570; IBA
- CDH23 (cadherin related 23): acts upstream of or within, IMP PMID:15537665 | involved in, IMP PMID:16679490; IMP PMID:17234811
- TMPRSS3 (transmembrane serine protease 3): involved in, IBA; IEA
- CEACAM16 (CEA cell adhesion molecule 16, tectorial membrane component): acts upstream of or within, IMP PMID:21368133 | involved in, IMP PMID:25589040; ISS; IBA; IEA
- GJB6 (gap junction protein beta 6): involved in, TAS PMID:10610709
- SPTBN4 (spectrin beta, non-erythrocytic 4): acts upstream of or within, ISS
- ATP6V0A4 (ATPase H+ transporting V0 subunit a4): involved in, IMP PMID:12414817
- PAX3 (paired box 3): involved in, TAS PMID:9500554
- CRYM (crystallin mu): involved in, IMP PMID:12471561
- CEMIP (cell migration inducing hyaluronidase 1): involved in, IMP PMID:14577002
- PJVK (pejvakin): involved in, ISS; IBA
- CABP2 (calcium binding protein 2): involved in, ISS; IBA
- STX4 (syntaxin 4): involved in, IMP PMID:36355422
- DCDC2 (doublecortin domain containing 2): involved in, IMP PMID:25601850
- CLRN2 (clarin 2): involved in, IMP PMID:33496845; IEA
- OTOGL (otogelin like): acts upstream of or within, ISS
- OTOR (otoraplin): involved in, TAS PMID:10873378
- KCNE1 (potassium voltage-gated channel subfamily E regulatory subunit 1): involved in, TAS PMID:9020846
- MYO1A (myosin IA): involved in, IMP PMID:12736868; IBA
- ADGRV1 (adhesion G protein-coupled receptor V1): involved in, IMP PMID:14740321; IBA; IEA
- USH1C (USH1 protein network component harmonin): involved in, IMP PMID:11398101; IBA; IEA
- USH1G (USH1 protein network component sans): involved in, IMP PMID:11398101; IMP PMID:12588794; IEA; IBA
- COL1A1 (collagen type I alpha 1 chain): involved in, IMP PMID:17489845
- DIAPH1 (diaphanous related formin 1): involved in, TAS PMID:9360932
- NDUFB9 (NADH:ubiquinone oxidoreductase subunit B9): involved in, TAS PMID:8661098
- GSDME (gasdermin E): involved in, TAS PMID:9771715
- MYO7A (myosin VIIA): acts upstream of or within, IMP PMID:7870171 | involved in, IMP PMID:11398101; IMP PMID:7870171; IBA; IEA
- EPS8L2 (EPS8 signaling adaptor L2): involved in, ISS; IEA
- CACNA1D (calcium voltage-gated channel subunit alpha1 D): involved in, IMP PMID:21131953
- ALDH7A1 (aldehyde dehydrogenase 7 family member A1): involved in, TAS PMID:9417906
- KCNQ4 (potassium voltage-gated channel subfamily Q member 4): involved in, TAS PMID:10025409
- BIRC5 (baculoviral IAP repeat containing 5): involved in, IEP PMID:20627126
- OTOF (otoferlin): involved in, TAS PMID:10192385
- COL11A1 (collagen type XI alpha 1 chain): involved in, IMP PMID:10573014
- CLIC5 (CLIC family member 5): involved in, IMP PMID:24781754
- HOMER2 (homer scaffold protein 2): involved in, IMP PMID:25816005; IBA; IEA
- ATP6V1B1 (ATPase H+ transporting V1 subunit B1): acts upstream of or within, IMP PMID:9916796 | involved in, IMP PMID:20622307
- SERPINB6 (serpin family B member 6): involved in, IMP PMID:20451170
- CDC14A (cell division cycle 14A): involved in, IMP PMID:29293958; IEA
- MYO3A (myosin IIIA): involved in, IMP PMID:12032315; ISS; IBA; IEA
- PCDH15 (protocadherin related 15): acts upstream of or within, IMP PMID:15537665 | involved in, IMP PMID:11398101; IEA; IBA
- TPRN (taperin): involved in, IMP PMID:20170898; IMP PMID:20170899; ISS; IBA; 1 more
- P2RX2 (purinergic receptor P2X 2): involved in, IMP PMID:23345450; IEA
- COL2A1 (collagen type II alpha 1 chain): involved in, IMP PMID:16752401
- TECTA (tectorin alpha): involved in, TAS PMID:9590290; IEA
- SLC26A5 (solute carrier family 26 member 5): involved in, IMP PMID:12719379; IBA
- TBL1X (transducin beta like 1 X-linked): involved in, IMP PMID:10330347
- TFAP2A (transcription factor AP-2 alpha): involved in, IMP PMID:21204207
- EYA1 (EYA transcriptional coactivator and phosphatase 1): involved in, TAS PMID:9020840
- MARVELD2 (MARVEL domain containing 2): acts upstream of or within, IMP PMID:17186462
- COL11A2 (collagen type XI alpha 2 chain): acts upstream of or within, IMP PMID:10581026 | involved in, IMP PMID:10677296; IMP PMID:16033917; IMP PMID:9188673; IBA; 1 more
- CCDC50 (coiled-coil domain containing 50): acts upstream of or within, IMP PMID:17503326
- TMEM63B (transmembrane protein 63B): involved in, ISS; IEA
- CLRN1 (clarin 1): involved in, IMP PMID:15650299; IBA; IEA
- GRM7 (glutamate metabotropic receptor 7): involved in, IMP PMID:19047183
- SLC26A4 (solute carrier family 26 member 4): involved in, TAS PMID:10192399; TAS PMID:9398842
- WFS1 (wolframin ER transmembrane glycoprotein): involved in, IMP PMID:17492394
- HOXA1 (homeobox A1): involved in, IDA PMID:16155570
- SLC52A3 (solute carrier family 52 member 3): involved in, IMP PMID:20206331
- GRXCR2 (glutaredoxin and cysteine rich domain containing 2): acts upstream of or within, IMP PMID:24619944 | involved in, IEA; IBA
- ZNF354A (zinc finger protein 354A): involved in, TAS PMID:9919311
- ATP2B2 (ATPase plasma membrane Ca2+ transporting 2): involved in, IMP PMID:15829536; IMP PMID:17234811
- COCH (cochlin): involved in, TAS PMID:9806553; IBA
- LRP2 (LDL receptor related protein 2): involved in, ISS; IEA
- ANKRD24 (ankyrin repeat domain 24): involved in, ISS; IBA; IEA
- POU3F4 (POU class 3 homeobox 4): involved in, TAS PMID:7839145
- MYO3B (myosin IIIB): involved in, ISS; IBA; IEA
- TSPEAR (thrombospondin type laminin G domain and EAR repeats): acts upstream of or within, IMP PMID:22678063 | involved in, IMP PMID:22678063
- EML2 (EMAP like 2): involved in, TAS PMID:10521658
- MYH14 (myosin heavy chain 14): involved in, IMP PMID:21480433
- COL4A3 (collagen type IV alpha 3 chain): involved in, TAS PMID:7987396
- POU4F3 (POU class 4 homeobox 3): involved in, TAS PMID:9506947
- OTOS (otospiralin): involved in, IEA; IBA
- GRXCR1 (glutaredoxin and cysteine rich domain containing 1): involved in, IEA; ISS
- MYO15A (myosin XVA): involved in, TAS PMID:10552926; IEA
- KCNQ1 (potassium voltage-gated channel subfamily Q member 1): involved in, TAS PMID:9020846; IEA
- NIPBL (NIPBL cohesin loading factor): involved in, IMP PMID:15146186
- RIPOR2 (RHO family interacting cell polarization regulator 2): acts upstream of or within, IMP PMID:24958875 | involved in, IMP PMID:24958875
- USH2A (usherin): involved in, IMP PMID:10090909
- LRTOMT (leucine rich transmembrane and O-methyltransferase domain containing): involved in, ISS PMID:18794526
- LOXHD1 (lipoxygenase homology PLAT domains 1): involved in, IMP PMID:19732867; IBA; IEA

Genes annotated directly: involved in, ISS (4):
CHRNB2, SPNS2, TBX1, SOD1

Genes annotated directly: involved in, IEA (8):
MIR324, MIR455, MIR342, NPR2, BSND, MIR762, CLRN3, ATP8B1

Genes annotated directly: involved in, IBA (11):
- CABP4 (calcium binding protein 4)
- LHFPL3 (LHFPL tetraspan subfamily member 3)
- LHFPL4 (LHFPL tetraspan subfamily member 4)
- LHFPL5 (LHFPL tetraspan subfamily member 5)
- LRIG1 (leucine rich repeats and immunoglobulin like domains 1)
- LRIG2 (leucine rich repeats and immunoglobulin like domains 2)
- LRIG3 (leucine rich repeats and immunoglobulin like domains 3)
- MYO7B (myosin VIIB)
- PDZD7 (PDZ domain containing 7)
- TMIE (transmembrane inner ear)
- USP53 (ubiquitin specific peptidase 53)

Complexes and other annotated entities (4):
- Hsa-Mir-324_pre stem-loop: involved in, IEA
- Hsa-Mir-342_pre stem-loop: involved in, IEA
- Hsa-Mir-455-v1_pre stem-loop: involved in, IEA
- Hsa-Mir-455-v2_pre stem-loop: involved in, IEA

Further genes annotated to more specific terms (8):
CHRNA10, HPN, KIT, MKKS, PTPRQ, REST, TMC1, TMC2
